Organism: Homo sapiens
Source: Harmonizome dataset GO Biological Process Annotations 2015
Set type: biological process

Genes (30):
- ASCL1 (achaete-scute family bHLH transcription factor 1)
- ATF5 (activating transcription factor 5)
- ATG7 (autophagy related 7)
- ATP7A (ATPase copper transporting alpha)
- BTG2 (BTG anti-proliferation factor 2)
- CDK5 (cyclin dependent kinase 5)
- FGF8 (fibroblast growth factor 8)
- FGFR2 (fibroblast growth factor receptor 2)
- GATA2 (GATA binding protein 2)
- GBA2 (glucosylceramidase beta 2)
- GBX2 (gastrulation brain homeobox 2)
- GNAQ (G protein subunit alpha q)
- HPRT1 (hypoxanthine phosphoribosyltransferase 1)
- LEP (leptin)
- LHX8 (LIM homeobox 8)
- LINGO1 (leucine rich repeat and Ig domain containing 1)
- LMX1B (LIM homeobox transcription factor 1 beta)
- MAP2 (microtubule associated protein 2)
- NEUROG2 (neurogenin 2)
- NPY (neuropeptide Y)
- NTRK2 (neurotrophic receptor tyrosine kinase 2)
- OGDH (oxoglutarate dehydrogenase)
- PLXNA3 (plexin A3)
- RAPGEF2 (Rap guanine nucleotide exchange factor 2)
- ROBO2 (roundabout guidance receptor 2)
- SALL3 (spalt like transcription factor 3)
- SOX1 (SRY-box transcription factor 1)
- TFAP2A (transcription factor AP-2 alpha)
- UQCRQ (ubiquinol-cytochrome c reductase complex III subunit VII)
- WNT5A (Wnt family member 5A)

Set: central nervous system neuron development
The process whose specific outcome is the progression of a neuron whose cell body is located in the central nervous system, from initial commitment of the cell to a neuronal fate, to the fully functional differentiated neuron. (Gene Ontology, GO_0021954)
Link: http://amigo.geneontology.org/amigo/term/GO:0021954
